microRNA set: NONHSAG049314
Species: Homo sapiens
Database: miEAA, NPInter mature

microRNAs (2):
- hsa-miR-205-5p
- hsa-miR-491-3p
